Organism: Homo sapiens
Source: Enrichr library DGIdb Drug Targets 2024
Set type: protein targets of a drug or compound
Resource: https://dgidb.org/

Genes (28):
- BRD4 (bromodomain containing 4)
- CREBBP (CREB binding lysine acetyltransferase)
- GABRQ (gamma-aminobutyric acid type A receptor subunit theta)
- GABRE (gamma-aminobutyric acid type A receptor subunit epsilon)
- GABRA2 (gamma-aminobutyric acid type A receptor subunit alpha2)
- CXCL8 (C-X-C motif chemokine ligand 8)
- GABRR2 (gamma-aminobutyric acid type A receptor subunit rho2)
- GABRR1 (gamma-aminobutyric acid type A receptor subunit rho1)
- GABRG2 (gamma-aminobutyric acid type A receptor subunit gamma2)
- GABRG3 (gamma-aminobutyric acid type A receptor subunit gamma3)
- PBRM1 (polybromo 1)
- BRD2 (bromodomain containing 2)
- GABRB2 (gamma-aminobutyric acid type A receptor subunit beta2)
- GABRA1 (gamma-aminobutyric acid type A receptor subunit alpha1)
- GABRR3 (gamma-aminobutyric acid type A receptor subunit rho3)
- GABRG1 (gamma-aminobutyric acid type A receptor subunit gamma1)
- GABRA3 (gamma-aminobutyric acid type A receptor subunit alpha3)
- BRDT (bromodomain testis associated)
- GABRA6 (gamma-aminobutyric acid type A receptor subunit alpha6)
- GABRA5 (gamma-aminobutyric acid type A receptor subunit alpha5)
- HPGD (15-hydroxyprostaglandin dehydrogenase)
- GABRB1 (gamma-aminobutyric acid type A receptor subunit beta1)
- GABRP (gamma-aminobutyric acid type A receptor subunit pi)
- BRD3 (bromodomain containing 3)
- GABRB3 (gamma-aminobutyric acid type A receptor subunit beta3)
- GABRD (gamma-aminobutyric acid type A receptor subunit delta)
- TSPO (translocator protein)
- GABRA4 (gamma-aminobutyric acid type A receptor subunit alpha4)

Set: ALPRAZOLAM
